Organism: Mus musculus
Source: Gene Ontology annotations
Aspect: biological process
Evidence codes: IEA electronic annotation; IMP mutant phenotype

Genes annotated directly (1):
- Notch1 (notch 1): involved in, IEA

Shown not to apply (1):
- Eng (endoglin): involved in, IMP PMID:17628518

Further genes annotated to more specific terms (16):
- Tbx5 (T-box 5)
- Tbx1 (T-box 1)
- Pim1 (Pim1, proto-oncogene, serine/threonine kinase)
- Bmp10 (bone morphogenetic protein 10)
- Sox9 (SRY (sex determining region Y)-box 9)
- Tbx3 (T-box 3)
- Bmpr2 (bone morphogenetic protein receptor type 2)
- Gng5 (G protein subunit gamma 5)
- Ctnnb1 (catenin beta 1)
- Hand2 (heart and neural crest derivatives expressed 2)
- Hes1 (hes family bHLH transcription factor 1)
- Isl1 (ISL1 transcription factor, LIM/homeodomain)
- Smad4 (SMAD family member 4)
- Six1 (sine oculis-related homeobox 1)
- Rbpj (recombination signal binding protein for immunoglobulin kappa J region)
- Eya1 (EYA transcriptional coactivator and phosphatase 1)

GO term: regulation of cell proliferation involved in heart morphogenesis
Any process that modulates the frequency, rate or extent of cell proliferation involved in heart morphogenesis.
Identifier: GO:2000136
Parent terms: is a regulation of cell population proliferation
Regulates: regulates cell proliferation involved in heart morphogenesis
Child terms with annotated genes: regulation of cardioblast proliferation (11); negative regulation of cell proliferation involved in heart morphogenesis (3); positive regulation of cell proliferation involved in heart morphogenesis (5)
